# Cebpa (CCAAT/enhancer binding protein alpha) (part 5 of 5)

Organism: Mus musculus
Source: TFLink, small- and large-scale evidence

Targets, continued:
Smg6, Smg7, Smg8, Smg9, Smim1, Smim10l1, Smim11, Smim12, Smim13, Smim14, Smim15, Smim17, Smim18, Smim19, Smim20, Smim22, Smim23, Smim24, Smim26, Smim29, Smim3, Smim30, Smim33, Smim35, Smim41,
Smim45, Smim5, Smim7, Smim8, Smlr1, Smn1, Smndc1, Smo, Smoc1, Smok2a, Smok2b, Smok3a, Smok3b, Smox, Smpd1, Smpd2, Smpd3, Smpd4, Smpd5, Smpdl3a, Smpdl3b, Smpx, Smr3a, Sms, Smtn,
Smtnl1, Smtnl2, Smu1, Smug1, Smurf1, Smurf2, Smyd1, Smyd2, Smyd3, Smyd4, Smyd5, Snai1, Snai2, Snai3, Snap23, Snap25, Snap29, Snap47, Snap91, Snapc1, Snapc2, Snapc3, Snapc4, Snapc5, Snapin,
Sncaip, Sncb, Sncg, Snd1, Sned1, Snf8, Snhg11, Snhg16, Snip1, Snn, Snorc, Snph, Snrk, Snrnp200, Snrnp25, Snrnp27, Snrnp35, Snrnp40, Snrnp48, Snrnp70, Snrpa, Snrpa1, Snrpb, Snrpb2, Snrpc,
Snrpd1, Snrpd2, Snrpd3, Snrpe, Snrpf, Snrpg, Snrpn, Snta1, Sntb1, Sntb2, Sntg1, Sntg2, Sntn, Snu13, Snupn, Snurf, Snw1, Snx1, Snx10, Snx11, Snx12, Snx13, Snx14, Snx15, Snx16,
Snx17, Snx18, Snx19, Snx2, Snx20, Snx21, Snx24, Snx25, Snx27, Snx29, Snx3, Snx30, Snx32, Snx33, Snx4, Snx5, Snx6, Snx7, Snx8, Snx9, Soat1, Soat2, Sobp, Socs1, Socs2,
Socs3, Socs4, Socs5, Socs6, Socs7, Sod1, Sod2, Sod3, Sofu1, Sohlh1, Son, Sorbs1, Sorbs2, Sorbs3, Sorcs1, Sorcs2, Sord, Sorl1, Sort1, Sos1, Sos2, Sostdc1, Sowahb, Sowahc, Sowahd,
Sox12, Sox13, Sox15, Sox17, Sox21, Sox30, Sox4, Sox5, Sox6, Sox7, Sox8, Sox9, Sp1, Sp100, Sp110, Sp140, Sp140l1, Sp140l2, Sp2, Sp3, Sp4, Sp5, Sp7, Sp8, Sp9,
Spa17, Spaar, Spaca1, Spaca4, Spaca6, Spaca7, Spaca7b, Spaca9, Spag1, Spag16, Spag17, Spag4, Spag5, Spag6, Spag7, Spag8, Spag9, Spam1, Sparc, Sparcl1, Spart, Spast, Spata1, Spata13, Spata16,
Spata17, Spata18, Spata19, Spata2, Spata20, Spata21, Spata24, Spata25, Spata2l, Spata3, Spata31d1c, Spata31d1d, Spata31d1e, Spata31e2, Spata31e5, Spata31f3, Spata32, Spata33, Spata4, Spata45, Spata6, Spata6l, Spata7, Spata9, Spatc1,
Spatc1l, Spats1, Spats2, Spats2l, Spc24, Spc25, Spcs1, Spcs2, Spcs3, Spdl1, Spdya, Spdye4a, Spdye4b, Spdye4c, Specc1, Specc1l, Speer2, Speer4b, Speer4c2, Speer4d, Speer4e2, Speer4f1, Spef1, Spef1l, Spef2,
Speg, Spem1, Spesp1, Spg11, Spg21, Spg7, Sphk1, Sphk2, Sphkap, Spi1, Spib, Spic, Spice1, Spidr, Spin1, Spin2c, Spin4, Spindoc, Spink1, Spink10, Spink11, Spink12, Spink13, Spink14, Spink2,
Spink4, Spink5, Spink8, Spinkl, Spint1, Spint2, Spire1, Spire2, Spmap2, Spmap2l, Spmip1, Spmip10, Spmip2, Spmip6, Spmip7, Spmip8, Spmip9, Spn, Spns1, Spns2, Spns3, Spo11, Spon1, Spon2, Spop,
Spopl, Spout1, Spp1, Spp2, Sppl2a, Sppl2b, Sppl3, Spr, Spred1, Spred2, Spred3, Spring1, Sprr1a, Sprr1b, Sprr2a1, Sprr2a3, Sprr2d, Sprr2e, Sprr2f, Sprr2g, Sprr2h, Sprr2j-ps, Sprr2k, Sprr3, Sprr4,
Sprtn, Spry1, Spry2, Spry4, Spryd3, Spryd4, Spryd7, Spsb1, Spsb2, Spsb3, Spsb4, Spta1, Sptan1, Sptb, Sptbn1, Sptbn2, Sptbn4, Sptlc1, Sptlc2, Sptlc3, Sptssa, Sptssb, Spty2d1, Spx, Spz1,
Sqle, Sqor, Sqstm1, Sra1, Srarp, Srbd1, Src, Srcap, Srcin1, Srd5a1, Srd5a2, Srd5a3, Srebf1, Srebf2, Srek1ip1, Srf, Srfbp1, Srgap1, Srgap2, Srgap3, Srgn, Sri, Srl, Srm, Srms,
Srp14, Srp19, Srp68, Srp72, Srp9, Srpk1, Srpk2, Srpk3, Srpra, Srprb, Srpx2, Srr, Srrd, Srrm1, Srrm2, Srrm3, Srrm4, Srrt, Srsf1, Srsf10, Srsf11, Srsf2, Srsf3, Srsf4, Srsf5,
Srsf6, Srsf7, Srsf9, Srxn1, Sry, Ss18, Ss18l1, Ss18l2, Ssb, Ssbp1, Ssbp2, Ssbp3, Ssbp4, Ssc4d, Ssc5d, Ssh1, Ssh2, Ssh3, Ssmem1, Ssna1, Sspn, Sspo, Ssr1, Ssr2, Ssr3,
Ssr4, Ssrp1, Sst, Sstr1, Sstr2, Sstr3, Sstr5, Ssu72, Ssx2ip, Ssxb13, St13, St14, St18, St3gal2, St3gal3, St3gal4, St3gal5, St3gal6, St6gal1, St6gal2, St6galnac1, St6galnac2, St6galnac3, St6galnac4, St6galnac5,
St6galnac6, St7, St7l, St8sia1, St8sia2, St8sia3, St8sia4, St8sia5, St8sia6, Stab1, Stab2, Stac2, Stac3, Stag1, Stag2, Stag3, Stam, Stam2, Stambp, Stambpl1, Stap1, Stap2, Star, Stard10, Stard13,
Stard3, Stard3nl, Stard4, Stard5, Stard6, Stard7, Stard8, Stard9, Stat3, Stat5a, Stat5b, Stat6, Stau1, Stau2, Stc1, Stc2, Steap1, Steap2, Steap3, Steap4, Stfa1, Stfa2, Stfa2l1, Stfa3, Stil,
Stim1, Stim2, Stimate, Sting1, Stip1, Stk10, Stk11, Stk11ip, Stk16, Stk17b, Stk24, Stk25, Stk26, Stk3, Stk31, Stk32a, Stk32b, Stk32c, Stk33, Stk35, Stk36, Stk38, Stk38l, Stk39, Stk4,
Stk40, Stkld1, Stmn1, Stmn2, Stmn4, Stmnd1, Stn1, Stom, Stoml1, Stoml2, Stoml3, Ston1, Ston2, Stox1, Stox2, Stpg1, Stpg2, Stpg3, Stra6, Stra6l, Strada, Stradb, Strap, Strbp, Strc,
Strip1, Strip2, Strn, Strn3, Strn4, Stt3a, Stt3b, Stub1, Stum, Stx11, Stx12, Stx16, Stx17, Stx18, Stx19, Stx1a, Stx1b, Stx2, Stx3, Stx4a, Stx5a, Stx6, Stx7, Stx8, Stxbp1,
Stxbp2, Stxbp3, Stxbp4, Stxbp5, Stxbp5l, Stxbp6, Styk1, Styx, Styxl1, Styxl2, Sub1, Sucla2, Suclg1, Sucnr1, Suco, Suds3, Sufu, Sugct, Sugp1, Sugp2, Sugt1, Sulf1, Sulf2, Sult1a1, Sult1b1,
Sult1c1, Sult1d1, Sult1e1, Sult2a1, Sult2a2, Sult2a3, Sult2a4, Sult2a5, Sult2a7, Sult2a8, Sult2b1, Sult4a1, Sult5a1, Sult6b1, Sult6b2, Sumf1, Sumf2, Sumo1, Sumo2, Sumo3, Sun1, Sun2, Sun3, Suox, Supt16,
Supt20, Supt3, Supt4a, Supt5, Supt6, Supt7l, Supv3l1, Surf1, Surf2, Surf4, Surf6, Susd1, Susd2, Susd3, Susd4, Susd6, Suv39h1, Suv39h2, Suz12, Sv2a, Sv2b, Sv2c, Sval1, Svbp, Svep1,
Svil, Svip, Svop, Svopl, Svs3a, Svs3b, Svs5, Svs6, Swap70, Swi5, Swsap1, Swt1, Sybu, Syce1, Syce1l, Syce2, Sycn, Sycp1, Sycp2, Sycp2l, Sycp3, Syde1, Syde2, Syf2, Syk,
Sympk, Syn1, Syn3, Syna, Sync, Syncrip, Syndig1, Syndig1l, Syne1, Syne2, Syne3, Syne4, Syngap1, Syngr1, Syngr2, Syngr3, Syngr4, Synj1, Synj2, Synj2bp, Synm, Synpo, Synpo2, Synpr, Synrg,
Syp, Sypl1, Sys1, Syt1, Syt11, Syt12, Syt13, Syt14, Syt15, Syt2, Syt3, Syt4, Syt5, Syt6, Syt7, Syt8, Syt9, Sytl1, Sytl2, Sytl3, Sytl4, Syvn1, Szrd1, Szt2, T,
Taar1, Taar4, Taar6, Taar7a, Taar7e, Tab1, Tab2, Tab3, Tac1, Tac2, Tac4, Tacc1, Tacc2, Tacc3, Taco1, Tacstd2, Tada1, Tada2a, Tada2b, Tada3, Taf1, Taf10, Taf11, Taf12, Taf13,
Taf15, Taf1a, Taf1b, Taf1c, Taf1d, Taf3, Taf4, Taf4b, Taf5, Taf5l, Taf6, Taf6l, Taf7, Taf7l2, Taf8, Taf9, Tafa1, Tafa2, Tafa3, Tafa4, Tafa5, Tagap, Tagap1, Tagln, Tagln2,
Tagln3, Tal1, Tal2, Taldo1, Tamalin, Tamm41, Tanc1, Tanc2, Tango2, Tango6, Tank, Taok1, Taok2, Taok3, Tap1, Tap2, Tapbp, Tapbpl, Tapt1, Tarbp1, Tarbp2, Tardbp, Tarm1, Tars1, Tars2,
Tars3, Tas1r1, Tas2r102, Tas2r104, Tas2r105, Tas2r113, Tas2r134, Tas2r135, Tas2r138, Tas2r16, Tas2r4, Tas2r40, Tas2r41, Tasl2, Tasor, Tasor2, Tasp1, Tat, Tatdn1, Tatdn2, Tatdn3, Tax1bp1, Tax1bp3, Taz, Tbata,
Tbc1d1, Tbc1d10a, Tbc1d10b, Tbc1d10c, Tbc1d12, Tbc1d13, Tbc1d14, Tbc1d15, Tbc1d16, Tbc1d17, Tbc1d19, Tbc1d2, Tbc1d20, Tbc1d21, Tbc1d22a, Tbc1d22b, Tbc1d23, Tbc1d24, Tbc1d25, Tbc1d2b, Tbc1d30, Tbc1d31, Tbc1d32, Tbc1d4, Tbc1d5,
Tbc1d7, Tbc1d8, Tbc1d8b, Tbc1d9, Tbc1d9b, Tbca, Tbcb, Tbcc, Tbccd1, Tbcd, Tbce, Tbcel, Tbck, Tbk1, Tbkbp1, Tbl1x, Tbl1xr1, Tbl2, Tbl3, Tbp, Tbpl1, Tbpl2, Tbr1, Tbrg1, Tbrg4,
Tbx10, Tbx15, Tbx18, Tbx19, Tbx2, Tbx20, Tbx21, Tbx22, Tbx3, Tbx4, Tbx5, Tbx6, Tbxas1, Tc2n, Tcaf1, Tcaf2, Tcaf3, Tcaim, Tcam1, Tcea1, Tcea2, Tceal5, Tceal8, Tceal9, Tceanc,
Tceanc2, Tcerg1, Tcerg1l, Tcf12, Tcf15, Tcf19, Tcf21, Tcf23, Tcf24, Tcf25, Tcf3, Tcf4, Tcf7, Tcf7l2, Tcfl5, Tchp, Tcim, Tcirg1, Tcl1, Tcl1b1, Tcl1b2, Tcl1b3, Tcl1b5, Tcn2, Tcof1,
Tcp1, Tcp10c, Tcp11, Tcp11l1, Tcp11l2, Tcstv2c, Tcstv5a, Tcta, Tcte2, Tctn1, Tctn3, Tdg, Tdh, Tdo2, Tdp1, Tdp2, Tdpoz2, Tdrd1, Tdrd12, Tdrd3, Tdrd5, Tdrd6, Tdrd7, Tdrd9, Tdrkh,
Tdrp, Tead2, Tead3, Tec, Tecpr1, Tecpr2, Tecr, Tecrl, Tecta, Tectb, Tedc1, Tedc2, Teddm1a, Teddm2, Tef, Tefm, Tek, Tekt1, Tekt2, Tekt3, Tekt5, Tektl1, Telo2, Ten1, Tenm2,
Tenm3, Tenm4, Tent2, Tent4a, Tent4b, Tent5a, Tent5b, Tent5c, Tent5d, Tep1, Tepsin, Terb1, Terb2, Terf1, Terf2, Terf2ip, Tert, Tes, Tesc, Tesk1, Tesk2, Tesl1, Tesmin, Tespa1, Tet1,
Tet2, Tet3, Tex10, Tex12, Tex13c2, Tex14, Tex15, Tex19.1, Tex19.2, Tex2, Tex22, Tex26, Tex261, Tex264, Tex29, Tex30, Tex35, Tex38, Tex44, Tex46, Tex47, Tex48, Tex52, Tex54, Tex55,
Tex9, Tfam, Tfap2b, Tfap2c, Tfap2e, Tfap4, Tfb1m, Tfb2m, Tfcp2, Tfcp2l1, Tfdp1, Tfdp2, Tfe3, Tfeb, Tfec, Tff1, Tff3, Tfg, Tfip11, Tfpi, Tfpi2, Tfpt, Tfr2, Tfrc, Tg,
Tgds, Tgfa, Tgfb1, Tgfb1i1, Tgfb2, Tgfb3, Tgfbi, Tgfbr1, Tgfbr2, Tgfbr3, Tgfbr3l, Tgfbrap1, Tgif1, Tgif2, Tgm1, Tgm2, Tgm3, Tgm4, Tgm5, Tgm6, Tgm7, Tgoln1, Tgs1, Tgtp1, Tgtp2,
Tha1, Thada, Thap1, Thap11, Thap12, Thap2, Thap3, Thap4, Thap7, Thbd, Thbs1, Thbs2, Thbs3, Thbs4, Them4, Them5, Them6, Them7, Themis, Themis2, Thg1l, Thnsl1, Thnsl2, Thoc1, Thoc2,
Thoc2l, Thoc3, Thoc6, Thoc7, Thop1, Thra, Thrap3, Thrb, Thsd1, Thsd4, Thsd7a, Thsd7b, Thtpa, Thumpd1, Thumpd2, Thumpd3, Thy1, Thyn1, Tia1, Tial1, Tiam1, Tiam2, Ticam1, Ticam2, Ticrr,
Tie1, Tifa, Tifab, Tigar, Tigd2, Tigd3, Tigd4, Tigd5, Tigit, Timcc, Timd2, Timd4, Timeless, Timm10, Timm10b, Timm13, Timm17a, Timm17b, Timm21, Timm22, Timm23, Timm44, Timm50, Timm8a1, Timm8b,
Timm9, Timmdc1, Timp1, Timp2, Timp3, Timp4, Tinagl1, Tinf2, Tiparp, Tipin, Tiprl, Tirap, Tjap1, Tjp1, Tjp2, Tjp3, Tk1, Tk2, Tkfc, Tkt, Tktl2, Tlcd1, Tlcd2, Tlcd3a, Tlcd3b,
Tlcd4, Tlcd5, Tldc2, Tle1, Tle2, Tle3, Tle4, Tle5, Tle6, Tle7, Tlk1, Tlk2, Tll1, Tll2, Tln1, Tln2, Tlnrd1, Tlr1, Tlr11, Tlr12, Tlr13, Tlr2, Tlr3, Tlr4, Tlr5,
Tlr6, Tlr7, Tlr8, Tlr9, Tlx2, Tlx3, Tm2d1, Tm2d2, Tm2d3, Tm4sf1, Tm4sf19, Tm4sf20, Tm4sf4, Tm4sf5, Tm6sf1, Tm6sf2, Tm7sf2, Tm7sf3, Tm9sf1, Tm9sf2, Tm9sf3, Tm9sf4, Tm9sf5, Tma16, Tma7,
Tmbim1, Tmbim4, Tmbim6, Tmbim7, Tmc1, Tmc2, Tmc3, Tmc4, Tmc5, Tmc6, Tmc7, Tmc8, Tmcc1, Tmcc2, Tmcc3, Tmco1, Tmco4, Tmco5a, Tmco6, Tmed1, Tmed10, Tmed2, Tmed3, Tmed4, Tmed5,
Tmed6, Tmed7, Tmed8, Tmed9, Tmeff1, Tmeff2, Tmem100, Tmem101, Tmem102, Tmem106a, Tmem106b, Tmem106c, Tmem107, Tmem108, Tmem109, Tmem11, Tmem115, Tmem116, Tmem119, Tmem120a, Tmem120b, Tmem121b, Tmem123, Tmem125, Tmem126a,
Tmem126b, Tmem127, Tmem128, Tmem129, Tmem130, Tmem131, Tmem131l, Tmem132a, Tmem132c, Tmem132d, Tmem132e, Tmem135, Tmem138, Tmem139, Tmem140, Tmem141, Tmem143, Tmem144, Tmem147, Tmem14a, Tmem14c, Tmem150a, Tmem150b, Tmem150c, Tmem151a,
Tmem154, Tmem156, Tmem158, Tmem160, Tmem161a, Tmem161b, Tmem163, Tmem164, Tmem165, Tmem167, Tmem167b, Tmem168, Tmem169, Tmem170, Tmem170b, Tmem171, Tmem175, Tmem176a, Tmem176b, Tmem177, Tmem178, Tmem178b, Tmem179, Tmem179b, Tmem18,
Tmem182, Tmem183a, Tmem184a, Tmem184b, Tmem184c, Tmem185a, Tmem185b, Tmem186, Tmem19, Tmem191, Tmem192, Tmem196, Tmem198, Tmem198b, Tmem200b, Tmem201, Tmem202, Tmem203, Tmem204, Tmem205, Tmem208, Tmem209, Tmem210, Tmem212, Tmem213,
Tmem214, Tmem215, Tmem216, Tmem217, Tmem217b, Tmem218, Tmem219, Tmem220, Tmem221, Tmem222, Tmem223, Tmem229a, Tmem229b, Tmem230, Tmem231, Tmem232, Tmem234, Tmem235, Tmem236, Tmem237, Tmem238, Tmem238l, Tmem240, Tmem242, Tmem243,
Tmem245, Tmem247, Tmem248, Tmem25, Tmem253, Tmem255a, Tmem255b, Tmem256, Tmem258, Tmem259, Tmem26, Tmem260, Tmem263, Tmem265, Tmem266, Tmem267, Tmem268, Tmem269, Tmem270, Tmem271rt, Tmem273, Tmem275, Tmem278, Tmem33, Tmem35b,
Tmem37, Tmem38a, Tmem38b, Tmem39a, Tmem39b, Tmem40, Tmem41a, Tmem41b, Tmem42, Tmem43, Tmem44, Tmem45a, Tmem45a2, Tmem50a, Tmem50b, Tmem51, Tmem52, Tmem52b, Tmem53, Tmem54, Tmem59, Tmem59l, Tmem60, Tmem62, Tmem63a,
Tmem63b, Tmem63c, Tmem64, Tmem65, Tmem67, Tmem68, Tmem69, Tmem70, Tmem71, Tmem74, Tmem74b, Tmem79, Tmem80, Tmem82, Tmem86a, Tmem86b, Tmem87a, Tmem87b, Tmem89, Tmem8b, Tmem9, Tmem91, Tmem94, Tmem97, Tmem98,
Tmem9b, Tmf1, Tmie, Tmigd1, Tmigd3, Tmod1, Tmod3, Tmod4, Tmpo, Tmppe, Tmprss11b, Tmprss11c, Tmprss11d, Tmprss11e, Tmprss11f, Tmprss11g, Tmprss13, Tmprss2, Tmprss4, Tmprss5, Tmprss6, Tmprss7, Tmprss9, Tmsb10, Tmsb4x,
Tmt1a, Tmt1b, Tmtc1, Tmtc2, Tmtc3, Tmtc4, Tmub1, Tmub2, Tmx1, Tmx2, Tmx3, Tmx4, Tnc, Tnf, Tnfaip1, Tnfaip2, Tnfaip3, Tnfaip6, Tnfaip8, Tnfaip8l1, Tnfaip8l2, Tnfaip8l3, Tnfrsf10b, Tnfrsf11a, Tnfrsf11b,
Tnfrsf12a, Tnfrsf13b, Tnfrsf13c, Tnfrsf14, Tnfrsf18, Tnfrsf19, Tnfrsf1a, Tnfrsf1b, Tnfrsf21, Tnfrsf22, Tnfrsf23, Tnfrsf25, Tnfrsf26, Tnfrsf4, Tnfrsf9, Tnfsf10, Tnfsf11, Tnfsf12, Tnfsf13, Tnfsf13b, Tnfsf14, Tnfsf18, Tnfsf4, Tnfsf8, Tnfsf9,
Tnfsfm13, Tnik, Tnip1, Tnip2, Tnip3, Tnk1, Tnk2, Tnks, Tnks2, Tnn, Tnni1, Tnni2, Tnni3, Tnni3k, Tnnt1, Tnnt2, Tnnt3, Tnp1, Tnp2, Tnpo1, Tnpo2, Tnpo3, Tnr, Tnrc18, Tnrc6a,
Tnrc6b, Tnrc6c, Tns1, Tns2, Tns3, Tns4, Tob1, Tob2, Toe1, Togaram1, Togaram2, Tollip, Tom1, Tom1l1, Tom1l2, Tomm20, Tomm22, Tomm34, Tomm40, Tomm40l, Tomm5, Tomm6, Tomm7, Tomm70a, Tomt,
Top1, Top1mt, Top2a, Top2b, Top3a, Top3b, Top6bl, Topaz1, Topbp1, Topors, Toporsl, Tor1a, Tor1aip1, Tor1aip2, Tor1b, Tor2a, Tor3a, Tor4a, Tox, Tox2, Tox4, Tp63, Tpbg, Tpbpa, Tpcn1,
Tpcn2, Tpd52, Tpd52l1, Tpd52l2, Tpgs1, Tpgs2, Tph1, Tph2, Tpi1, Tpk1, Tpm1, Tpm2, Tpm3, Tpm3-rs7, Tpm4, Tpmt, Tpo, Tpp1, Tpp2, Tppp, Tppp2, Tppp3, Tpr, Tpra1, Tprg1,
Tprg1l, Tprkb, Tprn, Tpsab1, Tpsb2, Tpsg1, Tpst1, Tpst2, Tpt1, Tpx2, Tra2a, Tra2b, Trabd, Trabd2b, Tradd, Traf1, Traf2, Traf3, Traf3ip2, Traf3ip3, Traf4, Traf5, Traf6, Traf7, Trafd1,
Traip, Traj11, Traj12, Traj15, Traj16, Traj17, Traj18, Traj19, Traj20, Traj21, Traj23, Traj27, Traj28, Traj3, Traj30, Traj32, Traj33, Traj34, Traj35, Traj4, Traj40, Traj43, Traj44, Traj45, Traj46,
Traj47, Traj49, Traj5, Traj50, Traj56, Traj57, Traj58, Traj6, Trak1, Trak2, Tram1, Tram2, Trank1, Trap1, Trappc1, Trappc10, Trappc11, Trappc12, Trappc13, Trappc14, Trappc2, Trappc2b, Trappc2l, Trappc3, Trappc3l,
Trappc4, Trappc5, Trappc6a, Trappc6b, Trappc8, Trappc9, Trat1, Trav1, Trav10d, Trav12-1, Trav12-2, Trav12-3, Trav13-1, Trav13-5, Trav13d-4, Trav13n-4, Trav14-3, Trav14n-3, Trav16, Trav16d-dv11, Trav17, Trav18, Trav2, Trav21-dv12, Trav23,
Trav3-3, Trav4-3, Trav4-4-dv10, Trav5-4, Trav6-1, Trav6-3, Trav6-4, Trav6-7-dv9, Trav6d-3, Trav6d-4, Trav7-1, Trav7-2, Trav7n-4, Trav8d-1, Trav8n-2, Trbc1, Trbj1-1, Trbj1-2, Trbj1-5, Trbj1-6, Trbj1-7, Trbj2-1, Trbv1, Trbv12-1, Trbv12-2,
Trbv13-1, Trbv13-2, Trbv13-3, Trbv15, Trbv16, Trbv17, Trbv2, Trbv21, Trbv23, Trbv29, Trbv31, Trbv5, Trcg1, Trdj1, Trdj2, Trdmt1, Treh, Trem1, Trem2, Trem3, Treml1, Treml2, Treml4, Treml6, Trex1,
Trex2, Trf, Trgc1, Trgc4, Trgj2, Trgv2, Trgv3, Trgv6, Trgv7, Trh, Trhde, Trhr, Trhr2, Triap1, Trib1, Trib2, Trib3, Tril, Trim10, Trim11, Trim12a, Trim12c, Trim13, Trim14, Trim15,
Trim16, Trim17, Trim2, Trim21, Trim23, Trim24, Trim25, Trim26, Trim27, Trim28, Trim29, Trim3, Trim30a, Trim30b, Trim30c, Trim30d, Trim32, Trim34a, Trim34b, Trim35, Trim36, Trim37, Trim38, Trim39, Trim40,
Trim41, Trim43a, Trim44, Trim45, Trim46, Trim47, Trim5, Trim50, Trim52, Trim54, Trim56, Trim59, Trim6, Trim60, Trim62, Trim63, Trim65, Trim66, Trim67, Trim68, Trim69, Trim7, Trim75, Trim8, Trim80,
Trim9, Triml1, Triml2, Trio, Triobp, Trip10, Trip11, Trip12, Trip13, Trip4, Trip6, Triqk, Trir, Trit1, Trmo, Trmt1, Trmt10a, Trmt10b, Trmt10c, Trmt11, Trmt112, Trmt13, Trmt1l, Trmt2a, Trmt2b,
Trmt44, Trmt5, Trmt6, Trmt61a, Trmt9b, Trmu, Trnau1ap, Trnp1, Trnt1, Troap, Trp53, Trp53bp1, Trp53bp2, Trp53i11, Trp53i13, Trp53inp1, Trp53inp2, Trp53rka, Trp53rkb, Trp53tg5, Trp73, Trpa1, Trpc1, Trpc2, Trpc4,
Trpc4ap, Trpc5os, Trpc6, Trpc7, Trpd52l3, Trpm1, Trpm2, Trpm3, Trpm4, Trpm5, Trpm6, Trpm7, Trpm8, Trps1, Trpt1, Trpv1, Trpv2, Trpv3, Trpv4, Trpv6, Trrap, Trub1, Trub2, Try10, Try5,
Tsacc, Tsc1, Tsc2, Tsc22d1, Tsc22d2, Tsc22d3, Tsc22d4, Tsen15, Tsen2, Tsen34, Tsen54, Tsfm, Tsg101, Tsga10, Tsga10ip, Tsga13, Tshb, Tshr, Tshz1, Tshz2, Tshz3, Tsku, Tslp, Tsn, Tsnax,
Tsnaxip1, Tspan1, Tspan10, Tspan12, Tspan13, Tspan14, Tspan15, Tspan17, Tspan18, Tspan2, Tspan31, Tspan32, Tspan33, Tspan4, Tspan5, Tspan6, Tspan8, Tspan9, Tspear, Tspo, Tspo2, Tspoap1, Tspyl1, Tspyl2, Tspyl3,
Tspyl4, Tspyl5, Tsr1, Tsr2, Tsr3, Tssc4, Tssk1b, Tssk3, Tssk4, Tssk6, Tst, Tstd1, Tstd2, Tstd3, Ttbk1, Ttbk2, Ttc1, Ttc12, Ttc13, Ttc14, Ttc16, Ttc17, Ttc19, Ttc21a, Ttc21b,
Ttc22, Ttc23, Ttc24, Ttc27, Ttc28, Ttc29, Ttc3, Ttc32, Ttc33, Ttc34, Ttc36, Ttc38, Ttc39a, Ttc39b, Ttc39c, Ttc39d, Ttc4, Ttc41, Ttc5, Ttc6, Ttc7, Ttc7b, Ttc8, Ttc9, Ttc9b,
Ttc9c, Ttf1, Ttf2, Tti1, Tti2, Ttk, Ttl, Ttll1, Ttll10, Ttll11, Ttll12, Ttll13, Ttll2, Ttll3, Ttll4, Ttll5, Ttll6, Ttll7, Ttll8, Ttll9, Ttn, Ttpa, Ttpal, Ttr, Ttyh1,
Ttyh2, Ttyh3, Tub, Tuba1a, Tuba1b, Tuba1c, Tuba3a, Tuba4a, Tuba8, Tubb1, Tubb2a, Tubb2b, Tubb3, Tubb4a, Tubb4b, Tubb5, Tubb6, Tubd1, Tube1, Tubg1, Tubg2, Tubgcp2, Tubgcp3, Tubgcp4, Tubgcp5,
Tubgcp6, Tufm, Tuft1, Tulp1, Tulp2, Tulp3, Tulp4, Tunar, Tusc1, Tusc2, Tusc3, Tut1, Tut4, Tut7, Tvp23a, Tvp23b, Twf1, Twf2, Twist1, Twnk, Twsg1, Txk, Txlna, Txlnb, Txlng,
Txn1, Txn2, Txndc11, Txndc12, Txndc15, Txndc16, Txndc17, Txndc2, Txndc5, Txndc8, Txndc9, Txnip, Txnl1, Txnl4a, Txnl4b, Txnrd1, Txnrd2, Txnrd3, Tymp, Tyms, Tyro3, Tyrobp, Tyrp1, Tysnd1, Tyw1,
Tyw2, Tyw3, Tyw5, Tzmp1, U2af1, U2af1l4, U2af2, U2surp, U90926, Uaca, Uap1, Uap1l1, Uba1, Uba2, Uba3, Uba5, Uba52, Uba6, Uba7, Ubac1, Ubac2, Ubald1, Ubald2, Ubap1, Ubap2,
Ubap2l, Ubash3a, Ubash3b, Ubb, Ubc, Ubd, Ube2a, Ube2b, Ube2c, Ube2d1, Ube2d2a, Ube2d2b, Ube2d3, Ube2e1, Ube2e2, Ube2e3, Ube2f, Ube2fb, Ube2g1, Ube2g2, Ube2h, Ube2i, Ube2j1, Ube2j2, Ube2k,
Ube2l3, Ube2l6, Ube2m, Ube2n, Ube2o, Ube2q1, Ube2q2, Ube2q2l, Ube2ql1, Ube2r2, Ube2s, Ube2t, Ube2u, Ube2v1, Ube2v2, Ube2w, Ube2z, Ube3a, Ube3b, Ube3c, Ube3d, Ube4a, Ube4b, Ubfd1, Ubiad1,
Ubl3, Ubl4a, Ubl4b, Ubl5, Ubl7, Ublcp1, Ubn1, Ubn2, Ubox5, Ubp1, Ubqln1, Ubqln2, Ubqln3, Ubqln4, Ubqln5, Ubr1, Ubr2, Ubr3, Ubr4, Ubr5, Ubr7, Ubtd1, Ubtd2, Ubxn1, Ubxn10,
Ubxn11, Ubxn2a, Ubxn2b, Ubxn4, Ubxn6, Ubxn7, Ubxn8, Uchl1, Uchl3, Uchl4, Uchl5, Uck1, Uck2, Uckl1, Ucn2, Ucp2, Uevld, Ufc1, Ufd1, Ufl1, Ufm1, Ufsp1, Ufsp2, Ugcg, Ugdh,
Uggt1, Uggt2, Ugp2, Ugt1a1, Ugt1a10, Ugt1a2, Ugt1a5, Ugt1a6a, Ugt1a6b, Ugt1a8, Ugt1a9, Ugt2a1, Ugt2a3, Ugt2b1, Ugt2b34, Ugt2b35, Ugt2b36, Ugt2b5, Ugt3a1, Ugt3a2, Uhmk1, Uhrf1, Uhrf2, Uimc1, Ulbp1,
Ulbp3, Ulk1, Ulk2, Ulk3, Ulk4, Umad1, Umod, Umodl1, Umps, Unc119, Unc119b, Unc13a, Unc13b, Unc13c, Unc13d, Unc45a, Unc45b, Unc50, Unc5a, Unc5b, Unc5c, Unc5cl, Unc5d, Unc79, Unc80,
Unc93b1, Uncx, Ung, Unk, Unkl, Uox, Upb1, Upf1, Upf2, Upf3a, Upf3b, Upk1a, Upk1b, Upk2, Upk3a, Upk3bl, Upp1, Upp2, Uprt, Uqcc1, Uqcc2, Uqcc3, Uqcc4, Uqcc5, Uqcc6,
Uqcr10, Uqcr11, Uqcrb, Uqcrc1, Uqcrc2, Uqcrfs1, Uqcrh, Uqcrq, Urad, Urah, Urb1, Urb2, Urgcp, Uri1, Urm1, Uroc1, Urod, Uros, Usb1, Use1, Usf1, Usf2, Usf3, Ush1c, Ush1g,
Ush2a, Ushbp1, Uso1, Usp1, Usp10, Usp11, Usp12, Usp13, Usp14, Usp15, Usp16, Usp17ld, Usp18, Usp19, Usp2, Usp20, Usp21, Usp22, Usp24, Usp25, Usp27x, Usp28, Usp29, Usp3, Usp30,
Usp31, Usp32, Usp33, Usp34, Usp35, Usp36, Usp37, Usp38, Usp39, Usp4, Usp40, Usp42, Usp43, Usp44, Usp45, Usp46, Usp47, Usp48, Usp49, Usp5, Usp50, Usp53, Usp54, Usp6nl, Usp8,
Usp9x, Uspl1, Ust, Utf1, Utp11, Utp14a, Utp14b, Utp15, Utp18, Utp20, Utp23, Utp25, Utp3, Utp4, Utp6, Utrn, Uts2, Uts2b, Uts2r, Uty, Uvrag, Uvssa, Uxs1, Uxt, Vac14,
Vamp1, Vamp2, Vamp3, Vamp4, Vamp5, Vamp8, Vamp9, Vangl1, Vangl2, Vapa, Vapb, Vars1, Vars2, Vash2, Vasn, Vasp, Vat1, Vat1l, Vav1, Vav2, Vav3, Vax1, Vax2, Vbp1, Vcam1,
Vcan, Vcf1, Vcf2, Vcl, Vcp, Vcpip1, Vcpkmt, Vdac1, Vdac2, Vdac3, Vdr, Vegfa, Vegfb, Vegfc, Vegfd, Veph1, Vezf1, Vezt, Vgf, Vgll1, Vgll2, Vgll3, Vgll4, Vhl, Vil1,
Vill, Vim, Vip, Vipas39, Vipr1, Vipr2, Virma, Vit, Vkorc1, Vkorc1l1, Vldlr, Vma12, Vma21, Vma22, Vmac, Vmn1r1, Vmn1r121, Vmn1r179, Vmn1r183, Vmn1r188, Vmn1r191, Vmn1r21, Vmn1r212, Vmn1r215, Vmn1r217,
Vmn1r219, Vmn1r220, Vmn1r222, Vmn1r224, Vmn1r23, Vmn1r231, Vmn1r236, Vmn1r32, Vmn1r33, Vmn1r4, Vmn1r40, Vmn1r41, Vmn1r42, Vmn1r44, Vmn1r45, Vmn1r50, Vmn1r51, Vmn1r52, Vmn1r55, Vmn1r56, Vmn1r6, Vmn1r61, Vmn1r66, Vmn1r69, Vmn1r87,
Vmn1r9, Vmn1r90, Vmn2r106, Vmn2r107, Vmn2r109, Vmn2r121, Vmn2r13, Vmn2r130, Vmn2r16, Vmn2r17, Vmn2r2, Vmn2r22, Vmn2r23, Vmn2r24, Vmn2r3, Vmn2r56, Vmn2r7, Vmn2r72, Vmn2r79, Vmn2r8, Vmn2r88, Vmn2r90, Vmn2r92, Vmn2r95, Vmp1,
Vnn3, Vopp1, Vpreb1a, Vpreb1b, Vpreb3, Vps11, Vps13a, Vps13b, Vps13c, Vps13d, Vps16, Vps18, Vps25, Vps26a, Vps26b, Vps26c, Vps28, Vps29, Vps33a, Vps33b, Vps35, Vps35l, Vps36, Vps37a, Vps37b,
Vps37c, Vps37d, Vps39, Vps41, Vps45, Vps4a, Vps4b, Vps50, Vps51, Vps52, Vps53, Vps54, Vps72, Vps8, Vps9d1, Vrk1, Vrk2, Vrk3, Vrtn, Vsig10, Vsig10l, Vsig10l2, Vsig2, Vsig4, Vsig8,
Vsir, Vsnl1, Vstm2a, Vstm2b, Vstm2l, Vstm5, Vsx2, Vta1, Vtcn1, Vti1a, Vti1b, Vtn, Vwa1, Vwa2, Vwa3a, Vwa3b, Vwa5a, Vwa5b1, Vwa5b2, Vwa7, Vwa8, Vwc2, Vwc2l, Vwce, Vwde,
Vwf, Wac, Wapl, Wars1, Wars2, Was, Wasf1, Wasf2, Washc1, Washc2, Washc3, Washc4, Washc5, Wasl, Wbp1, Wbp11, Wbp1l, Wbp2, Wbp4, Wdcp, Wdfy1, Wdfy2, Wdfy3, Wdfy4, Wdhd1,
Wdpcp, Wdr1, Wdr11, Wdr12, Wdr13, Wdr17, Wdr18, Wdr19, Wdr24, Wdr25, Wdr26, Wdr27, Wdr3, Wdr31, Wdr33, Wdr35, Wdr36, Wdr37, Wdr38, Wdr4, Wdr41, Wdr43, Wdr44, Wdr45, Wdr45b,
Wdr46, Wdr47, Wdr48, Wdr49, Wdr5, Wdr53, Wdr54, Wdr55, Wdr59, Wdr5b, Wdr6, Wdr62, Wdr64, Wdr7, Wdr70, Wdr72, Wdr73, Wdr74, Wdr75, Wdr76, Wdr77, Wdr81, Wdr82, Wdr83, Wdr83os,
Wdr86, Wdr89, Wdr90, Wdr91, Wdr93, Wdr95, Wdsub1, Wdtc1, Wee1, Wee2, Wfdc10, Wfdc11, Wfdc12, Wfdc13, Wfdc15a, Wfdc15b, Wfdc16, Wfdc17, Wfdc2, Wfdc21, Wfdc3, Wfdc5, Wfdc6a, Wfdc9, Wfikkn2,
Wfs1, Whamm, Whr1, Whrn, Wif1, Wipf1, Wipf2, Wipf3, Wipi1, Wipi2, Wiz, Wls, Wnk1, Wnk2, Wnk3, Wnk4, Wnt1, Wnt10a, Wnt10b, Wnt11, Wnt16, Wnt2, Wnt4, Wnt5a, Wnt5b,
Wnt6, Wnt7a, Wnt7b, Wnt8b, Wnt9a, Wnt9b, Wrap53, Wrap73, Wrn, Wrnip1, Wsb1, Wsb2, Wscd2, Wtap, Wtip, Wwc1, Wwc2, Wwox, Wwp1, Wwp2, Wwtr1, Xab2, Xaf1, Xbp1, Xdh,
Xiap, Xirp1, Xirp2, Xk, Xkr4, Xkr5, Xkr6, Xkr7, Xkr8, Xkr9, Xlr, Xlr3b, Xlr3c, Xndc1, Xntrpc, Xpa, Xpc, Xpnpep1, Xpnpep2, Xpnpep3, Xpo1, Xpo4, Xpo5, Xpo6, Xpo7,
Xpot, Xpr1, Xrcc1, Xrcc2, Xrcc3, Xrcc4, Xrcc5, Xrcc6, Xrn1, Xrn2, Xrra1, Xtbd1, Xxylt1, Xylt1, Xylt2, Yae1d1, Yaf2, Yap1, Yars1, Yars2, Ybey, Ybx1, Ybx2, Ybx3, Ydjc,
Yeats2, Yeats4, Yes1, Yif1a, Yif1b, Yipf1, Yipf2, Yipf3, Yipf4, Yipf5, Yipf6, Yipf7, Yjefn3, Yju2, Yju2b, Ykt6, Ylpm1, Yme1l1, Yod1, Ypel1, Ypel2, Ypel3, Ypel4, Ypel5, Yrdc,
Ythdc1, Ythdc2, Ythdf1, Ythdf2, Ythdf3, Ywhab, Ywhae, Ywhag, Ywhah, Ywhaq, Ywhaz, Yy1, Yy2, Zan, Zap70, Zar1, Zar1l, Zbbx, Zbed3, Zbed4, Zbed6, Zbp1, Zbtb1, Zbtb10, Zbtb11,
Zbtb12, Zbtb14, Zbtb16, Zbtb17, Zbtb18, Zbtb2, Zbtb20, Zbtb21, Zbtb22, Zbtb24, Zbtb25, Zbtb26, Zbtb3, Zbtb32, Zbtb33, Zbtb34, Zbtb35, Zbtb37, Zbtb38, Zbtb39, Zbtb4, Zbtb40, Zbtb41, Zbtb42, Zbtb43,
Zbtb44, Zbtb45, Zbtb46, Zbtb47, Zbtb48, Zbtb49, Zbtb5, Zbtb6, Zbtb7a, Zbtb7b, Zbtb7c, Zbtb8a, Zbtb8b, Zbtb8os, Zbtb9, Zc2hc1a, Zc2hc1b, Zc2hc1c, Zc3h10, Zc3h11a, Zc3h11d, Zc3h12a, Zc3h12b, Zc3h12c, Zc3h12d,
Zc3h13, Zc3h14, Zc3h15, Zc3h18, Zc3h3, Zc3h4, Zc3h6, Zc3h7a, Zc3h7b, Zc3h8, Zc3hav1, Zc3hav1l, Zc3hc1, Zc4h2, Zcchc10, Zcchc14, Zcchc17, Zcchc2, Zcchc24, Zcchc3, Zcchc4, Zcchc7, Zcchc8, Zcchc9, Zcrb1,
Zcwpw1, Zdbf2, Zdhhc1, Zdhhc11, Zdhhc12, Zdhhc13, Zdhhc14, Zdhhc15, Zdhhc16, Zdhhc17, Zdhhc18, Zdhhc19, Zdhhc2, Zdhhc20, Zdhhc21, Zdhhc22, Zdhhc23, Zdhhc24, Zdhhc3, Zdhhc4, Zdhhc5, Zdhhc6, Zdhhc7, Zdhhc8, Zdhhc9,
Zeb1, Zeb2, Zer1, Zfand1, Zfand2a, Zfand2b, Zfand3, Zfand4, Zfand5, Zfand6, Zfas1, Zfat, Zfc3h1, Zfhx2, Zfhx3, Zfhx4, Zfp1, Zfp1003, Zfp1005, Zfp1006, Zfp1007, Zfp1008, Zfp101, Zfp105, Zfp106,
Zfp108, Zfp109, Zfp11, Zfp110, Zfp111, Zfp112, Zfp113, Zfp114, Zfp119a, Zfp119b, Zfp12, Zfp120, Zfp128, Zfp13, Zfp141, Zfp142, Zfp143, Zfp146, Zfp148, Zfp157, Zfp160, Zfp169, Zfp174, Zfp180, Zfp182,
Zfp184, Zfp189, Zfp2, Zfp202, Zfp207, Zfp212, Zfp213, Zfp217, Zfp219, Zfp229, Zfp235, Zfp236, Zfp239, Zfp24, Zfp248, Zfp251, Zfp26, Zfp260, Zfp263, Zfp266, Zfp267, Zfp268, Zfp27, Zfp273, Zfp275,
Zfp276, Zfp277, Zfp28, Zfp280b, Zfp280c, Zfp280d, Zfp281, Zfp282, Zfp286, Zfp287, Zfp292, Zfp296, Zfp3, Zfp30, Zfp300, Zfp316, Zfp318, Zfp319, Zfp322a, Zfp324, Zfp326, Zfp329, Zfp334, Zfp335, Zfp341,
Zfp345, Zfp346, Zfp35, Zfp354a, Zfp354b, Zfp354c, Zfp358, Zfp36, Zfp362, Zfp365, Zfp366, Zfp367, Zfp369, Zfp36l1, Zfp36l2, Zfp37, Zfp382, Zfp383, Zfp384, Zfp385a, Zfp385b, Zfp385c, Zfp386, Zfp39, Zfp395,
Zfp397, Zfp398, Zfp40, Zfp407, Zfp408, Zfp41, Zfp410, Zfp414, Zfp418, Zfp420, Zfp422, Zfp423, Zfp426, Zfp428, Zfp429, Zfp438, Zfp442, Zfp444, Zfp446, Zfp449, Zfp451, Zfp454, Zfp455, Zfp456, Zfp457,
Zfp458, Zfp459, Zfp46, Zfp462, Zfp467, Zfp472, Zfp473, Zfp474, Zfp493, Zfp503, Zfp507, Zfp51, Zfp511, Zfp512, Zfp512b, Zfp513, Zfp516, Zfp518a, Zfp518b, Zfp521, Zfp523, Zfp524, Zfp526, Zfp53, Zfp532,
Zfp536, Zfp54, Zfp541, Zfp551, Zfp553, Zfp558, Zfp560, Zfp563, Zfp566, Zfp568, Zfp57, Zfp574, Zfp575, Zfp579, Zfp58, Zfp580, Zfp583, Zfp59, Zfp592, Zfp593, Zfp593os, Zfp595, Zfp597, Zfp598, Zfp599,
Zfp60, Zfp605, Zfp606, Zfp607b, Zfp608, Zfp609, Zfp61, Zfp612, Zfp617, Zfp618, Zfp619, Zfp62, Zfp622, Zfp623, Zfp628, Zfp629, Zfp637, Zfp638, Zfp639, Zfp64, Zfp641, Zfp644, Zfp646, Zfp65, Zfp652,
Zfp653, Zfp654, Zfp655, Zfp658, Zfp661, Zfp663, Zfp664, Zfp667, Zfp668, Zfp672, Zfp677, Zfp68, Zfp683, Zfp687, Zfp688, Zfp689, Zfp69, Zfp691, Zfp692, Zfp696, Zfp697, Zfp7, Zfp703, Zfp704, Zfp706,
Zfp707, Zfp708, Zfp709, Zfp710, Zfp712, Zfp715, Zfp719, Zfp729a, Zfp729b, Zfp735, Zfp738, Zfp74, Zfp740, Zfp746, Zfp747, Zfp747l1, Zfp748, Zfp750, Zfp758, Zfp759, Zfp760, Zfp763, Zfp764, Zfp764l1, Zfp768,
Zfp770, Zfp771, Zfp772, Zfp773, Zfp775, Zfp777, Zfp78, Zfp780b, Zfp781a, Zfp784, Zfp786, Zfp787, Zfp788, Zfp790, Zfp791, Zfp799, Zfp800, Zfp804b, Zfp808, Zfp809, Zfp81, Zfp810, Zfp811, Zfp819, Zfp82,
Zfp820, Zfp821, Zfp825, Zfp827, Zfp830, Zfp839, Zfp84, Zfp846, Zfp85, Zfp850, Zfp853, Zfp865, Zfp866, Zfp867, Zfp868, Zfp87, Zfp871, Zfp872, Zfp874a, Zfp874b, Zfp879, Zfp882, Zfp9, Zfp90, Zfp91,
Zfp92, Zfp93, Zfp932, Zfp933, Zfp935, Zfp936, Zfp937, Zfp938, Zfp94, Zfp940, Zfp941, Zfp942, Zfp943, Zfp944, Zfp945, Zfp946, Zfp947, Zfp948, Zfp949, Zfp950, Zfp951, Zfp952, Zfp953, Zfp954, Zfp956,
Zfp957, Zfp958, Zfp959, Zfp960, Zfp961, Zfp963, Zfp970, Zfp971, Zfp974, Zfp975, Zfp976, Zfp977, Zfp981, Zfp982, Zfp984, Zfp985, Zfp988, Zfp989, Zfp990, Zfp992, Zfp994, Zfp995, Zfp998, Zfpl1, Zfpm1,
Zfpm2, Zfr, Zfr2, Zfx, Zfyve1, Zfyve16, Zfyve19, Zfyve21, Zfyve26, Zfyve27, Zfyve28, Zfyve9, Zg16, Zgpat, Zgrf1, Zhx1, Zhx2, Zhx3, Zic1, Zic4, Zic5, Zik1, Zim1, Zkscan1, Zkscan14,
Zkscan16, Zkscan17, Zkscan2, Zkscan3, Zkscan4, Zkscan5, Zkscan6, Zkscan8, Zmat1, Zmat2, Zmat3, Zmat4, Zmat5, Zmiz1, Zmiz2, Zmpste24, Zmym1, Zmym2, Zmym3, Zmym4, Zmym5, Zmym6, Zmynd10, Zmynd11, Zmynd12,
Zmynd15, Zmynd19, Zmynd8, Znfx1, Zng1, Znhit1, Znhit2, Znhit3, Znhit6, Znrd2, Znrf1, Znrf2, Znrf3, Znrf4, Zp1, Zp3, Zpbp, Zpbp2, Zpld1, Zpld2, Zpr1, Zranb1, Zranb2, Zranb3, Zrsr2,
Zrsr2-ps1, Zscan10, Zscan12, Zscan2, Zscan20, Zscan21, Zscan22, Zscan25, Zscan26, Zscan29, Zscan30, Zscan4c, Zscan5b, Zswim1, Zswim2, Zswim3, Zswim4, Zswim5, Zswim6, Zswim7, Zswim8, Zswim9, Zup1, Zw10, Zwilch,
Zwint, Zxdc, Zyg11a, Zyg11b, Zyx, Zzef1, Zzz3
